Organism: Danio rerio
Source: Alliance of Genome Resources disease annotations
Evidence codes: IEA electronic annotation

Associated genes (30):
- acod1 (aconitate decarboxylase 1): marker via orthology, IEA based on ACOD1 (Hsa)
- ccnd1 (cyclin D1): implicated via orthology, IEA based on CCND1 (Hsa)
- cdc73 (cell division cycle 73, Paf1/RNA polymerase II complex component, homolog (S. cerevisiae)): marker via orthology, IEA based on CDC73 (Hsa)
- cdkn2 (cyclin dependent kinase inhibitor 2): implicated via orthology, IEA based on CDKN2A (Hsa)
- cttn (cortactin): implicated via orthology, IEA based on CTTN (Hsa)
- cyp2y3 (cytochrome P450, family 2, subfamily Y, polypeptide 3): implicated via orthology, IEA based on CYP2C19 (Hsa), CYP2C9 (Hsa)
- ddr2a (discoidin domain receptor tyrosine kinase 2a): marker via orthology, IEA based on DDR2 (Hsa)
- ddr2b (discoidin domain receptor tyrosine kinase 2b): marker via orthology, IEA based on DDR2 (Hsa)
- dnmt3ba (DNA methyltransferase 3 beta, duplicate a): implicated via orthology, IEA based on DNMT3B (Hsa)
- dnmt3bb.1 (DNA methyltransferase 3 beta, tandem duplicate b.1): implicated via orthology, IEA based on DNMT3B (Hsa)
- dnmt3bb.2 (DNA methyltransferase 3 beta, tandem duplicate b.2): implicated via orthology, IEA based on DNMT3B (Hsa)
- dnmt3bb.3 (DNA methyltransferase beta, tandem duplicate b.3): implicated via orthology, IEA based on DNMT3B (Hsa)
- erbb2 (erb-b2 receptor tyrosine kinase 2): marker via orthology, IEA based on ERBB2 (Hsa)
- erbb4a (erb-b2 receptor tyrosine kinase 4a): marker via orthology, IEA based on ERBB4 (Hsa)
- erbb4b (erb-b2 receptor tyrosine kinase 4b): marker via orthology, IEA based on ERBB4 (Hsa)
- fancb (FA complementation group B): implicated via orthology, IEA based on FANCB (Hsa)
- fgfr4 (fibroblast growth factor receptor 4): implicated via orthology, IEA based on FGFR4 (Hsa)
- ing1 (inhibitor of growth family, member 1): implicated via orthology, IEA based on ING1 (Hsa)
- irg1l (immunoresponsive gene 1, like): marker via orthology, IEA based on ACOD1 (Hsa)
- junba (JunB proto-oncogene, AP-1 transcription factor subunit a): implicated via orthology, IEA based on JUNB (Hsa)
- junbb (JunB proto-oncogene, AP-1 transcription factor subunit b): implicated via orthology, IEA based on JUNB (Hsa)
- ogg1 (8-oxoguanine DNA glycosylase): implicated via orthology, IEA based on OGG1 (Hsa) | marker via orthology, IEA based on OGG1 (Hsa)
- ptpn13 (protein tyrosine phosphatase non-receptor type 13): implicated via orthology, IEA based on PTPN13 (Hsa)
- serpine1 (serpin peptidase inhibitor, clade E (nexin, plasminogen activator inhibitor type 1), member 1): marker via orthology, IEA based on SERPINE1 (Hsa)
- si:ch73-383l1.1 (si:ch73-383l1.1): marker via orthology, IEA based on ERBB4 (Hsa)
- si:zfos-411a11.2 (si:zfos-411a11.2): implicated via orthology, IEA based on CYP2C19 (Hsa), CYP2C9 (Hsa)
- stat3 (signal transducer and activator of transcription 3 (acute-phase response factor)): implicated via orthology, IEA based on STAT3 (Hsa)
- tnfrsfa (tumor necrosis factor receptor superfamily, member a): implicated via orthology, IEA based on TNFRSF10A (Hsa), TNFRSF10B (Hsa)
- wrap53 (WD repeat containing, antisense to TP53): marker via orthology, IEA based on WRAP53 (Hsa)
- xpc (xeroderma pigmentosum, complementation group C): implicated via orthology, IEA based on XPC (Hsa)

Further genes annotated to more specific terms (49):
- fancc (FA complementation group C)
- jund (JunD proto-oncogene, AP-1 transcription factor subunit)
- erbb3a (erb-b2 receptor tyrosine kinase 3a)
- fanci (FA complementation group I)
- zgc:158423 (zgc:158423)
- fancm (FA complementation group M)
- slc1a5 (solute carrier family 1 member 5)
- brinp3b (BMP/retinoic acid inducible neural specific 3b)
- fancf (FA complementation group F)
- cav2 (caveolin 2)
- brinp3a.1 (BMP/retinoic acid inducible neural specific 3a, tandem duplicate 1)
- gja1b (gap junction protein alpha 1b)
- jun (Jun proto-oncogene, AP-1 transcription factor subunit)
- map2k4a (mitogen-activated protein kinase kinase 4a)
- slc3a2b (solute carrier family 3 member 2b)
- fosab (Fos proto-oncogene, AP-1 transcription factor subunit b)
- mtus1b (microtubule associated tumor suppressor 1b)
- fosb (FosB proto-oncogene, AP-1 transcription factor subunit)
- birc2 (baculoviral IAP repeat containing 2)
- il1rl1 (interleukin 1 receptor-like 1)
- ifng1 (interferon gamma 1)
- adipoqa (adiponectin, C1Q and collagen domain containing, a)
- cdkn1a (cyclin dependent kinase inhibitor 1A)
- fancl (FA complementation group L)
- met (MET proto-oncogene, receptor tyrosine kinase)
- bcl2a (BCL2 apoptosis regulator a)
- fosl2 (FOS like 2, AP-1 transcription factor subunit)
- il10 (interleukin 10)
- slc3a2a (solute carrier family 3 member 2a)
- bcl2b (BCL2 apoptosis regulator b)
- fosl1a (FOS like 1, AP-1 transcription factor subunit a)
- fosl1b (FOS like 1, AP-1 transcription factor subunit b)
- sox2 (SRY-box transcription factor 2)
- fancg (FA complementation group G)
- hgfb (hepatocyte growth factor b)
- hgfa (hepatocyte growth factor a)
- fubp1 (far upstream element binding protein 1)
- tp53 (tumor protein p53)
- fosaa (Fos proto-oncogene, AP-1 transcription factor subunit a)
- adipoqb (adiponectin, C1Q and collagen domain containing, b)
- slc7a11 (solute carrier family 7 member 11)
- slc7a5 (solute carrier family 7 member 5)
- mmp9 (matrix metallopeptidase 9)
- map2k4b (mitogen-activated protein kinase kinase 4b)
- ada (adenosine deaminase)
- mtus1a (microtubule associated tumor suppressor 1a)
- brinp3a.2 (BMP/retinoic acid inducible neural specific 3a, tandem duplicate 2)
- fosl2l (FOS like 2, AP-1 transcription factor subunit like)
- erbb3b (erb-b2 receptor tyrosine kinase 3b)

Disease: head and neck squamous cell carcinoma
A head and neck carcinoma that has material basis in squamous cells that line the moist, mucosal surfaces inside the head and neck.
Identifier: DOID:5520
Synonyms: carcinoma of the head and neck; HNSCC; SQUAMOUS CELL CARCINOMA, HEAD AND NECK, SOMATIC; squamous cell carcinoma of the head and neck; squamous cell carcinomas of head and neck; TNFRSF10B-related condition
Parent terms: is a head and neck carcinoma; is a squamous cell carcinoma
Child terms with annotated genes: tongue squamous cell carcinoma (56)
